Pantholops hodgsonii: curated Gene Ontology annotations
Source: UniProt-GOA
Evidence codes: ISS sequence or structural similarity

mitochondrial inner membrane (cellular component, GO:0005743)
- MT-CYB (Cytochrome b): located in, ISS
- MT-ND4L (NADH-ubiquinone oxidoreductase chain 4L): located in, ISS

nucleus (cellular component, GO:0005634)
- G3F4J3 (Peroxisome proliferator-activated receptor gamma coactivator 1-alpha): located in, ISS
- Q52RL7 (Hypoxia-inducible factor 1-alpha): located in, ISS

respiratory chain complex I (cellular component, GO:0045271)
- MT-ND4L: part of, ISS

cellular response to oxidative stress (biological process, GO:0034599)
- G3F4J3: involved in, ISS

energy homeostasis (biological process, GO:0097009)
- G3F4J3: involved in, ISS

negative regulation of neuron apoptotic process (biological process, GO:0043524)
- G3F4J3: involved in, ISS

positive regulation of DNA-templated transcription (biological process, GO:0045893)
- G3F4J3: involved in, ISS
- Q52RL7: involved in, ISS

positive regulation of cholesterol efflux (biological process, GO:0010875)
- APOA1 (Apolipoprotein A-I): involved in, ISS

positive regulation of phagocytosis (biological process, GO:0050766)
- APOA1: involved in, ISS

positive regulation of phospholipid efflux (biological process, GO:1902995)
- APOA1: involved in, ISS

positive regulation of transcription by RNA polymerase II (biological process, GO:0045944)
- G3F4J3: involved in, ISS

protein stabilization (biological process, GO:0050821)
- APOA1: involved in, ISS

respiratory electron transport chain (biological process, GO:0022904)
- G3F4J3: involved in, ISS

response to hypoxia (biological process, GO:0001666)
- Q52RL7: involved in, ISS

response to muscle activity (biological process, GO:0014850)
- G3F4J3: involved in, ISS

DNA binding (molecular function, GO:0003677)
- G3F4J3: enables, ISS

NADH dehydrogenase (ubiquinone) activity (molecular function, GO:0008137)
- MT-ND4L: enables, ISS

chromatin DNA binding (molecular function, GO:0031490)
- G3F4J3: enables, ISS

protein heterodimerization activity (molecular function, GO:0046982)
- Q52RL7: enables, ISS

protein homodimerization activity (molecular function, GO:0042803)
- APOA1: enables, ISS

transcription coactivator activity (molecular function, GO:0003713)
- G3F4J3: enables, ISS

transcription coactivator binding (molecular function, GO:0001223)
- Q52RL7: enables, ISS
